neuron morphology variant WBPhenotype:0000905
Caenorhabditis elegans, WormEnrichr library Phenotypes WormBase 2018

Set type: genes associated with a phenotype

Genes (16):
- droe-4 (dietary restriction over expressed)
- end-1 (GATA-type domain-containing protein)
- gex-3 (Membrane-associated protein gex-3)
- mec-12 (Detyrosinated tubulin alpha-3 chain)
- mec-15 (F-box/WD repeat-containing protein mec-15)
- mec-7 (Tubulin beta-1 chain)
- mig-2 (Ras-related C3 botulinum toxin substrate 1;Signal recognition particle protein)
- mnm-2 (Zinc finger protein mnm-2)
- pad-2 (GDP-fucose protein O-fucosyltransferase 2)
- plr-1 (putative E3 ubiquitin-protein ligase plr-1)
- png-1 (Peptide-N(4)-(N-acetyl-beta-glucosaminyl)asparagine amidase)
- rho-1 (Ras-like GTP-binding protein rhoA)
- ric-7 (CRAL-TRIO domain-containing protein;DUF1336 domain-containing protein;uncharacterized protein)
- syd-1 (Rho GTPase-activating protein syd-1)
- unc-30 (Homeobox domain-containing protein;Homeobox protein unc-30)
- unc-70 (Spectrin beta chain)
